FAAP24
Homo sapiens, miEAA, miRTarBase mature

microRNAs (55):
- hsa-miR-106a-5p
- hsa-miR-106b-5p
- hsa-miR-1250-3p
- hsa-miR-1298-5p
- hsa-miR-130b-5p
- hsa-miR-1470
- hsa-miR-150-5p
- hsa-miR-153-5p
- hsa-miR-17-5p
- hsa-miR-186-3p
- hsa-miR-205-3p
- hsa-miR-20a-5p
- hsa-miR-20b-5p
- hsa-miR-212-5p
- hsa-miR-302a-3p
- hsa-miR-302b-3p
- hsa-miR-302c-3p
- hsa-miR-302d-3p
- hsa-miR-302e
- hsa-miR-335-3p
- hsa-miR-3671
- hsa-miR-372-3p
- hsa-miR-373-3p
- hsa-miR-3938
- hsa-miR-4667-3p
- hsa-miR-4731-5p
- hsa-miR-4757-5p
- hsa-miR-5089-5p
- hsa-miR-512-3p
- hsa-miR-5193
- hsa-miR-519d-3p
- hsa-miR-520a-3p
- hsa-miR-520b-3p
- hsa-miR-520c-3p
- hsa-miR-520d-3p
- hsa-miR-520e-3p
- hsa-miR-520g-3p
- hsa-miR-520h
- hsa-miR-526b-3p
- hsa-miR-5589-5p
- hsa-miR-5696
- hsa-miR-579-3p
- hsa-miR-607
- hsa-miR-619-5p
- hsa-miR-642a-5p
- hsa-miR-6504-3p
- hsa-miR-6506-5p
- hsa-miR-664b-3p
- hsa-miR-6744-3p
- hsa-miR-6802-3p
- hsa-miR-6878-3p
- hsa-miR-6881-3p
- hsa-miR-7151-3p
- hsa-miR-877-3p
- hsa-miR-93-5p
